Organism: Homo sapiens
Source: miEAA, miRTarBase mature

microRNAs (19):
- hsa-miR-4667-3p
- hsa-miR-6727-3p
- hsa-miR-4722-3p
- hsa-miR-6851-3p
- hsa-miR-193a-3p
- hsa-miR-323b-3p
- hsa-miR-1976
- hsa-miR-6775-3p
- hsa-miR-429
- hsa-miR-200c-3p
- hsa-miR-328-3p
- hsa-miR-193b-3p
- hsa-miR-660-3p
- hsa-miR-200b-3p
- hsa-miR-192-3p
- hsa-miR-6747-3p
- hsa-miR-26a-5p
- hsa-miR-4290
- hsa-miR-1291

microRNA set: C6orf47
